Organism: Homo sapiens
Source: ChEA3, ARCHS4 co-expression library
Content: the 300 genes whose expression follows the factor's most closely across public RNA-seq samples

Co-expressed genes (300):
EBF3, ELAVL4, NHLH1, STMN2, TUBA1A, CNTN2, EBF1, INA, TUBB3, STMN1, GAP43, TAGLN3, NKAIN1, MAP6, TUBB2B, TH, NREP, MSANTD3-TMEFF1, CRMP1, PHF21B, BASP1, MAP1B, DCC, NCAM1, FNDC5,
GNG3, LHX1, MLLT11, KIF5C, POU4F1, AUTS2, PCBP4, H3-3A, GPC2, P2RX3, STMN4, ELAVL3, RUFY3, KIAA0408, INSM1, ONECUT2, SLC17A6, TMSB10, KLHL35, ELAVL2, DMRTA2, DPYSL3, DPYSL4, MYT1, DPYSL5,
THSD7A, SOX4, MARCKSL1, XKR7, ZC2HC1A, LHX9, TMSB15A, RGMB, POU3F4, CELF4, MAP2, TCEAL7, SCRT2, SCHIP1, ZFHX4, POU4F2, NOVA1, MDGA1, SBK1, DACH1, NEFM, IGFBPL1, DRD2, EBF2, NSG1,
FNBP1L, CEP170, ST8SIA2, DRAXIN, ST18, PBX1, LHX5, GTF2IP1, CELF3, CCNI, EN2, RBFOX2, GNG2, GDAP1L1, SOX11, UCHL1, PKIA, TCAF1, NOVA2, KLHL1, TMEM200B, SEPTIN3, NSG2, MAGED4B, TTC3,
TRH, STOX2, DCX, CASP3, SCN3A, BRSK2, CRABP1, TLCD3B, TCEAL5, PAK5, CNTNAP2, PGM2L1, MAPK8, ASIC1, NNAT, GRM2, PBX3, FZD3, XKR4, ATAT1, ATCAY, POU3F2, ACVR2B, TMEM169, TMEFF1,
CCDC184, DYNC1I2, RHBDL3, TRIM36, FOXA2, TMSB15B, CSRNP3, LRRC55, RCOR2, NMNAT2, APC2, CCDC112, GPM6A, UBE2E3, MAPT, CDK5R1, POU3F1, DPYSL2, ZNF536, CLASP2, SSBP3, REEP1, KIDINS220, ARK2C, UNCX,
JPT1, SCRT1, RTN1, ZNF738, BEX1, MAB21L1, KIF21B, NRN1, HDAC2, CTNNA2, NFASC, GSTA4, GPR173, NKAIN4, GREM2, CADM1, LRCH2, MATCAP1, ACTL6B, MAP3K13, FSTL5, MEX3B, SUMO2, NOL4L, FOXP2,
REM2, CXADR, PTPRO, NALF1, PLPPR3, PRPH, TUBB, RBP1, GABRB3, ROBO3, KIF3A, LRRC49, FAXC, KIF3C, DDAH2, IRGQ, CHST8, DNAJB5, RCN2, TUBB2A, EPHB2, TMEM121B, CELF5, RUNDC3B, ZNF423,
PAK3, SLITRK1, TMEM35A, CTNND2, CHRNA4, SOBP, ADGRL3, CELSR3, APLP1, KIF21A, BICD1, HCN3, NEFL, SMPD3, MEX3A, FBLL1, SHISA6, ADD2, ZNF618, KLF7, MYT1L, ANK2, XPR1, ABI2, DCLK1,
PTPRG, MANEAL, KLC1, SEZ6L2, SYT4, CACNA2D1, RUNX1T1, BEX4, UBE2QL1, CACNG7, SRGAP3, LRRN3, TRIM2, VANGL2, TERF2IP, GDI1, ISLR2, GRIN2D, MYEF2, EIF1B, ENO2, OLFM1, DLL3, ANKRD13B, SNN,
TENM4, KIF1B, RTN4, KALRN, TOX3, MORN4, DISP3, IGDCC3, RIMS3, SRRM4, MIDN, AMPH, SENP7, SVBP, SRRM3, KLHL23, PIK3R3, ARMC10, LMX1A, AFAP1, PPFIA2, TUBA1C, BARHL2, ROBO1, CNIH2,
DAB1, NEUROG1, AKAP6, RSF1, SESTD1, CLVS2, ZNF608, CHRNA7, ROBO2, GFRA1, CSNK1E, HERC2P8, NKX6-1, LIN7A, AGAP1, EFS, LINGO1, HERC2P5, BEX3, SYT11, MTND4P3, NR2F1, DNER, KIFAP3, DCLK2

Transcription factor: NHLH2 (nescient helix-loop-helix 2)
